Organism: Mus musculus
Source: miEAA, GO Annotations indirect mature

microRNAs (31):
mmu-let-7b-5p mmu-miR-10a-5p mmu-miR-10b-5p mmu-miR-1195 mmu-miR-1199-5p mmu-miR-15a-5p mmu-miR-218-5p mmu-miR-26a-5p mmu-miR-298-5p mmu-miR-3082-5p mmu-miR-3089-5p mmu-miR-3102-5p mmu-miR-323-5p mmu-miR-324-3p mmu-miR-338-3p mmu-miR-339-5p mmu-miR-340-5p mmu-miR-466h-5p mmu-miR-466j mmu-miR-466m-5p mmu-miR-466n-5p mmu-miR-466q mmu-miR-511-5p mmu-miR-532-5p mmu-miR-541-5p
mmu-miR-669m-5p mmu-miR-706 mmu-miR-709 mmu-miR-758-3p mmu-miR-876-5p mmu-miR-9-5p

microRNA set: ribosomal large subunit binding (GO:0043023)
